Organism: Mus musculus
Source: miEAA, GO Annotations indirect mature

microRNAs (113):
mmu-miR-207, mmu-miR-883a-5p, mmu-miR-3089-5p, mmu-miR-1896, mmu-miR-331-3p, mmu-miR-1192, mmu-miR-1193-3p, mmu-miR-1187, mmu-miR-335-3p, mmu-miR-5101, mmu-miR-761, mmu-miR-184-3p, mmu-miR-3475-3p, mmu-miR-7b-5p, mmu-miR-546, mmu-miR-466p-3p, mmu-miR-3110-5p, mmu-miR-466e-3p, mmu-miR-466k, mmu-miR-19b-3p, mmu-miR-466d-3p, mmu-miR-3470a, mmu-miR-3065-5p, mmu-miR-1933-3p, mmu-miR-26a-5p,
mmu-miR-466p-5p, mmu-miR-1195, mmu-miR-3076-3p, mmu-miR-17-5p, mmu-miR-1956, mmu-miR-466o-3p, mmu-miR-1843a-5p, mmu-miR-467g, mmu-miR-743a-3p, mmu-miR-466i-5p, mmu-miR-24-3p, mmu-miR-3471, mmu-miR-466a-3p, mmu-miR-1958, mmu-miR-743b-3p, mmu-miR-709, mmu-miR-5129-5p, mmu-miR-344c-3p, mmu-miR-122-5p, mmu-miR-3103-3p, mmu-miR-669n, mmu-miR-758-3p, mmu-miR-495-3p, mmu-miR-5125, mmu-miR-1943-5p,
mmu-miR-491-5p, mmu-miR-665-3p, mmu-miR-466h-3p, mmu-miR-1247-5p, mmu-miR-342-3p, mmu-miR-3971, mmu-miR-129-2-3p, mmu-miR-466a-5p, mmu-miR-1927, mmu-miR-375-3p, mmu-miR-1967, mmu-miR-741-3p, mmu-miR-590-3p, mmu-let-7b-5p, mmu-miR-297b-3p, mmu-miR-218-5p, mmu-miR-466e-5p, mmu-miR-466l-5p, mmu-miR-149-5p, mmu-miR-181a-5p, mmu-miR-3085-3p, mmu-miR-3060-3p, mmu-miR-129-5p, mmu-miR-344-3p, mmu-miR-301b-3p,
mmu-miR-5110, mmu-miR-344f-3p, mmu-miR-362-5p, mmu-miR-30e-5p, mmu-miR-466m-3p, mmu-miR-466c-3p, mmu-miR-296-5p, mmu-miR-214-3p, mmu-miR-129-1-3p, mmu-miR-466d-5p, mmu-miR-324-3p, mmu-miR-692, mmu-miR-223-3p, mmu-miR-377-3p, mmu-miR-124-3p, mmu-miR-3082-5p, mmu-miR-541-5p, mmu-miR-3064-5p, mmu-miR-466n-5p, mmu-miR-139-5p, mmu-miR-1941-3p, mmu-miR-1b-5p, mmu-miR-7a-5p, mmu-miR-1198-5p, mmu-miR-340-5p,
mmu-miR-5135, mmu-miR-466b-3p, mmu-miR-362-3p, mmu-miR-5099, mmu-miR-425-5p, mmu-miR-511-3p, mmu-miR-9-5p, mmu-miR-329-3p, mmu-miR-804, mmu-miR-145a-5p, mmu-miR-15a-5p, mmu-miR-340-3p, mmu-miR-3084-3p

microRNA set: endoplasmic reticulum to Golgi vesicle-mediated transport (GO:0006888)
